Organism: Xenopus tropicalis
Source: Alliance of Genome Resources disease annotations
Evidence codes: IEA electronic annotation

Associated genes (1):
- tspear (thrombospondin-type laminin G domain and EAR repeats): implicated via orthology, IEA based on TSPEAR (Hsa)

Disease: ectodermal dysplasia 14
An ectodermal dysplasia characterized by scalp hypotrichosis and hypodontia that has material basis in homozygous or compound heterozygous mutation in the TSPEAR gene on chromosome 21q22.3.
Identifier: DOID:0111662
Synonyms: ECTD14; ECTN14; ECTODERMAL DYSPLASIA 14, HAIR/TOOTH TYPE WITH OR WITHOUT HYPOHIDROSIS; Ectodermal dysplasia-14 of the hair/tooth type; hypohidrotic/hair/tooth/nail type; TSPEAR-related disorder of tooth and hair follicle morphogenesis
Parent terms: is a autosomal recessive disease; is a ectodermal dysplasia
